Organism: Mus musculus
Source: Gene Ontology annotations
Aspect: biological process
Evidence codes: IBA biological aspect of ancestor; IDA direct assay; IEA electronic annotation; IMP mutant phenotype; ISO sequence orthology; ISS sequence or structural similarity

Genes annotated directly (4):
- Cadm1: involved in, IDA PMID:15811952; IBA; IEA; ISO
- Clec1a (C-type lectin domain family 1, member a): acts upstream of or within, IMP PMID:29489751
- Clec7a (C-type lectin domain family 7, member a): involved in, ISO
- Crtam: involved in, IDA PMID:15811952; IBA; IEA; ISO; 1 more

Further genes annotated to more specific terms (154):
Izumo1, Bsg, Arsa, Gap43, Myot, Rtn4, Dlg1, Fcgr3, Cct6a, Ccl19, Tulp1, Sirpa, Cnr1, Diaph1, Zpbp2, Ndn, Ighg3, Slxl1, Git1, Cdk5r1, Colec12, Pcsk4, Garin3, Dcst2, B4galt1,
Ephb2, Plxnd1, Adam3, Lypd4, Dscaml1, Cd36, Ephb3, Cct5, Adgrb1, Nrcam, Prss55, Spaca4, Sema5a, Prss37, Cntnap2, Tub, Pmis2, Adam1b, Dock2, Foxg1, Crisp4, Cd81, Pear1, Epha4, Nptn,
Tnfrsf21, Tmprss12, Tmem81, Adam1a, Ighg2a, Scarb1, Celsr3, Glipr1l1, H1f6, Vdac2, Ywhaz, Wnt5a, Ly6k, Adam18, Spa17, Ighg1, Prtg, Diaph2, Fer1l5, Fcgr1, Amigo1, Fcnb, Mypn, Dock8, Clgn,
Tex101, Ighg2c, Epha3, Spag6l, Cct4, Zpbp, Bdnf, Adam32, Msn, Cct8, Pcdhb6, Epha5, Pcdha7, Jmjd6, Efnb3, Crtac1, Hspa1l, Frey1, Zan, Cd6, Casp6, Fezf2, Spesp1, Ptprz1, Ccl21a,
Zp2, Mfge8, Prf1, Ighg, Smcp, Dscam, Cd209b, Zp1, St6galnac6, Cct2, Megf8, Robo3, Nexn, Fetub, Cd9, Acr, App, Robo2, Cntn2, Aldoa, Arhgap35, Nrp1, Atp8b3, Ighg2b, Tnp2,
Emb, Cntn5, Tnn, Cntn6, Spaca6, Cd2ap, Dcst1, Zp3r, Adam2, Hspa1b, Ext1, L1cam, Adam5, Cct3, Izumo1r, Efna5, Tcp1, Robo1, Sema3a, Zp3, Spaca3, Ncam1, Casp3, Cct7, Megf10,
Nck2, Ephb1, Ubap2l, Trem2

GO term: cell recognition
The process in which a cell in an organism interprets its surroundings.
Identifier: GO:0008037
Synonyms: recognition of surroundings by cell
Parent terms: is a cellular process
Child terms with annotated genes: phagocytosis, recognition (23); neuron recognition (54); cell-cell recognition (78)
